# positive regulation of toll-like receptor 8 signaling pathway

Organism: Xenopus laevis
Source: Gene Ontology annotations
Aspect: biological process
Evidence codes: ISS sequence or structural similarity

Any process that activates or increases the frequency, rate, or extent of toll-like receptor 8 signaling pathway.

Genes annotated directly (1):
- slc15a4.L (solute carrier family 15 member 4 L homeolog): acts upstream of or within, ISS

Identifier: GO:0034161
Synonyms: positive regulation of TLR8 signaling pathway; positive regulation of toll-like receptor 8 signalling pathway
Parent terms: is a regulation of toll-like receptor 8 signaling pathway; is a positive regulation of pattern recognition receptor signaling pathway; is a positive regulation of intracellular signal transduction
Regulates: positively regulates toll-like receptor 8 signaling pathway
